# alpha1-adrenergic receptor activity

Organism: Mus musculus
Source: Gene Ontology annotations
Aspect: molecular function
Evidence codes: IBA biological aspect of ancestor; IDA direct assay; IEA electronic annotation; IGI genetic interaction; IMP mutant phenotype; ISO sequence orthology; ISS sequence or structural similarity

Combining with epinephrine or norepinephrine to initiate a change in cell activity via activation of a G protein, with pharmacological characteristics of alpha1-adrenergic receptors; the activity involves transmitting the signal to the Gq alpha subunit of a heterotrimeric G protein.

Genes annotated directly (3):
- Adra1a (adrenergic receptor, alpha 1a): enables, IMP (occurs in heart) PMID:12782680; IDA PMID:9630362; IEA; IBA; 2 more
- Adra1b (adrenergic receptor, alpha 1b): enables, IDA (occurs in thalamus) PMID:11923452; IDA (occurs in cortical layer III) PMID:11923452; IGI with Adra1a (occurs in heart) PMID:12782680; IMP (occurs in heart) PMID:12782680; 7 more
- Adra1d (adrenergic receptor, alpha 1d): enables, IDA (occurs in heart) PMID:12595294; IEA; ISS; IBA; 1 more

Identifier: GO:0004937
Synonyms: alpha1 adrenoceptor
Parent terms: is a alpha-adrenergic receptor activity
